cellular response to osmotic stress (GO:0071470)
Mus musculus, miEAA, GO Annotations indirect mature

microRNAs (52):
mmu-miR-10a-5p, mmu-miR-10b-5p, mmu-miR-1195, mmu-miR-1197-3p, mmu-miR-1224-5p, mmu-miR-124-3p, mmu-miR-125b-2-3p, mmu-miR-125b-5p, mmu-miR-129-1-3p, mmu-miR-129-2-3p, mmu-miR-129-5p, mmu-miR-146a-5p, mmu-miR-149-5p, mmu-miR-150-5p, mmu-miR-15a-5p, mmu-miR-188-5p, mmu-miR-1896, mmu-miR-1964-5p, mmu-miR-1971, mmu-miR-1981-5p, mmu-miR-224-5p, mmu-miR-298-5p, mmu-miR-29a-3p, mmu-miR-3064-5p, mmu-miR-3065-5p,
mmu-miR-3083-5p, mmu-miR-3085-3p, mmu-miR-3089-5p, mmu-miR-3094-5p, mmu-miR-3110-5p, mmu-miR-327, mmu-miR-329-3p, mmu-miR-338-5p, mmu-miR-339-5p, mmu-miR-340-5p, mmu-miR-3470a, mmu-miR-3473b, mmu-miR-3473d, mmu-miR-362-3p, mmu-miR-370-3p, mmu-miR-5110, mmu-miR-5125, mmu-miR-5127, mmu-miR-665-3p, mmu-miR-666-3p, mmu-miR-674-5p, mmu-miR-706, mmu-miR-709, mmu-miR-804, mmu-miR-876-5p,
mmu-miR-9-5p, mmu-miR-99b-5p
